Organism: Homo sapiens
Source: Harmonizome dataset NURSA Protein Complexes
Set type: protein complex
Association: protein-protein complex associations by identification of protein in complex recovered using IP-MS
Measurement: protein complex by immuno-precipitation followed by mass spectrometry

Genes (252):
VAC14, HNRNPA2B1, PRDX6, ANXA5, HNRNPK, NFATC2IP, EIF4A2, NME2, OSBPL3, CDK2, RAB33B, ILF2, PHGDH, TPI1, ACTA1, RUVBL2, TADA1, LDHB, ANXA1, GPI, NAT10, AGAP3, TRIM28, HSPA5, TUBB4B,
RPL22, DDX39A, HNRNPD, H2BC10, U2AF2, NAPA, S100A11, HSPD1, RPLP1, PIKFYVE, H2AC8, HDAC1, CCT4, DMAP1, PRPF4, CLIC1, TUBA1B, ANXA4, RPS18, TXN, DDX20, HCFC1, UBR4, DLAT, EPC1,
TRIP13, VIM, IARS1, KIFC1, EEF1E1, PSMA5, GEMIN4, ACTL6A, PCBP2, CEP170, GTF2I, WAPL, PPIE, TUBB6, GEMIN5, SMC3, TARDBP, CFL1, SUMO4, RUVBL1, YWHAG, PSMA2, YARS1, RPS14, SUB1,
EEF1A1, TRIM33, RPS17, PRDX4, LDHA, TAF9, GAPDH, SEPHS1, SNRNP70, DYNC1H1, U2AF1, HSPA6, CCT2, SRSF7, NDRG1, EEF1G, RPS25, MDH2, HNRNPH3, RPL6, SMN1, TUFM, PARP1, CNOT3, CAND1,
RFC5, ACTC1, NELFA, ANXA2, IGFBP3, DDX17, PDIA3, TMPO, FIG4, P4HB, GNG12, EP400, BCAS2, TPX2, PSMB5, DNM2, TPD52L2, CAMK2G, SEPTIN9, HCFC2, EEF1D, MRGBP, EEF1A2, YWHAB, VDAC2,
RPL11, SF3B3, HSP90B1, RPL18, CHCHD2P9, CAPG, CDSN, PKM, IQGAP1, RPSA, RANGAP1, HNRNPU, EIF4A1, DDX19A, DBT, PGAM1, PPIB, RAB7A, PFN1, TUBA4A, YWHAE, RACK1, RACGAP1, RPS7, VAPA,
HNRNPH2, HNRNPA1, NONO, SRSF1, HLA-A, DSP, ALDOA, RPLP0, RAB5A, IMPDH2, RAD50, RFC2, PPIA, SNRPD3, PRDX1, PCNA, RPL8, HSPA1L, RIF1, TAF6L, HSP90AA1, CCT7, EIF4A3, TOP2A, PTBP1,
B3GLCT, TRRAP, HSPA1B, AIMP2, HSPA9, SYMPK, ATXN7, HSPB1, KAT2A, ATP6V1B2, RAN, PBRM1, TOP2B, UGDH, CORO1C, HNRNPM, JUP, VPS72, SMARCA5, ENO1, CCT8, CLASP1, RBMXL1, RBM15, SEPTIN2,
PDIA6, TAF5L, TCOF1, S100A9, MSH6, YWHAZ, ENO3, RPS27A, SNRNP200, SERBP1, PSME3, CDC42BPA, EEF1B2P3, CNOT1, PEBP1, HNRNPC, GATAD2A, TUBA3E, PCBP1, TUBB, HNRNPAB, RPS13, TANC1, HSP90AB1, NACA,
HNRNPF, ANXA3, DDX5, HSPA8, FASN, MATR3, PRDX2, MTSS2, LMNA, PDCD6, SET, RPS8, DHX9, PGK1, RPS2, RPS3A, ACTB, PSMB3, NCAPG, ELAVL1, NAP1L1, RCC1, FTL, SRSF2, LYZ,
PSMA6, NAXE

Set: BL4808 (TRRAP)
